Organism: Homo sapiens
Source: miEAA, miRWalk Organs mature

microRNAs (3):
- hsa-miR-34c-5p
- hsa-miR-34b-3p
- hsa-miR-148b-3p

microRNA set: Osteoclasts
